# INTEGRAL COMPONENT OF ORGANELLE MEMBRANE

Organism: Homo sapiens
Source: Enrichr library COMPARTMENTS Curated 2025
Set type: proteins located in a subcellular compartment
Resource: https://compartments.jensenlab.org/Search

Genes (42):
- MTX2 (metaxin 2)
- CALR (calreticulin)
- EMC9 (ER membrane protein complex subunit 9)
- PDIA3 (protein disulfide isomerase family A member 3)
- EMC7 (ER membrane protein complex subunit 7)
- SPG7 (SPG7 matrix AAA peptidase subunit, paraplegin)
- DNAJC11 (DnaJ heat shock protein family (Hsp40) member C11)
- MICOS10 (mitochondrial contact site and cristae organizing system subunit 10)
- EMC10 (ER membrane protein complex subunit 10)
- GPAA1 (glycosylphosphatidylinositol anchor attachment 1)
- AFG3L2 (AFG3 like matrix AAA peptidase subunit 2)
- SREBF2 (sterol regulatory element binding transcription factor 2)
- HLA-A (major histocompatibility complex, class I, A)
- PIGU (phosphatidylinositol glycan anchor biosynthesis class U)
- SEC14L3 (SEC14 like lipid binding 3)
- IMMT (inner membrane mitochondrial protein)
- APOOL (apolipoprotein O like)
- PIGK (phosphatidylinositol glycan anchor biosynthesis class K)
- EMC2 (ER membrane protein complex subunit 2)
- MICOS13 (mitochondrial contact site and cristae organizing system subunit 13)
- EMC4 (ER membrane protein complex subunit 4)
- INSIG2 (insulin induced gene 2)
- EMC3 (ER membrane protein complex subunit 3)
- TAPBPL (TAP binding protein like)
- CHCHD6 (coiled-coil-helix-coiled-coil-helix domain containing 6)
- B2M (beta-2-microglobulin)
- EMC1 (ER membrane protein complex subunit 1)
- INSIG1 (insulin induced gene 1)
- APOO (apolipoprotein O)
- TAPBP (TAP binding protein)
- HSPA9 (heat shock protein family A (Hsp70) member 9)
- EMC8 (ER membrane protein complex subunit 8)
- PIGT (phosphatidylinositol glycan anchor biosynthesis class T)
- MTX3 (metaxin 3)
- PIGS (phosphatidylinositol glycan anchor biosynthesis class S)
- MMGT1 (membrane magnesium transporter 1)
- SAMM50 (SAMM50 sorting and assembly machinery component)
- CHCHD10 (coiled-coil-helix-coiled-coil-helix domain containing 10)
- CHCHD3 (coiled-coil-helix-coiled-coil-helix domain containing 3)
- SEC14L2 (SEC14 like lipid binding 2)
- MTX1 (metaxin 1)
- EMC6 (ER membrane protein complex subunit 6)
